Organism: Homo sapiens
Source: GeneSigDB
Tissue: Stem Cell
Study organism: Human
Platform: affy_U133Plus2
Source paper: PMID 18510698, Table21

Genes (25):
AL731567.1, ATP8B4, BCL2A1, CD44, CEBPD, CR1, CSTA, CYSLTR1, CYTIP, ERG, EVI2A, EVI2B, HOXA10, HOXA4, ITGB2, JUN, MNDA, MS4A3, MS4A6A, MSRB3, PALM2AKAP2, RUNX2, SPINK2, TOX, XAF1

Signature: StemCell_Lim08_25genes
Table 2 Top 25 most highly downregulated genes (negatively regulates erythropoiesis  which share identical upstream regulatory pathways with megakaryopoiesis)
